Macrophage, Periodontium
Homo sapiens, CellMarker 2.0

Cell Ontology: CL:0000235
Papers: Single-cell RNA landscape of the osteoimmunology microenvironment in periodontitis. Theranostics 2022 (PMID 35154475)
Tissue: Periodontium
Condition: normal

Marker genes (1):
- C1QA (complement C1q A chain): experiment (PMID 35154475)
